ECV-304_cell
Homo sapiens, Enrichr library Jensen TISSUES

Set type: genes or proteins expressed in a tissue or cell type
Resource: http://tissues.jensenlab.org/

Genes (12):
COL18A1, EOLA1, HNRNPAB, KDR, LRRC28, MANEA, NOS3, SARAF, SLC27A3, TNF, VCAM1, VEGFA
